Relations of Homo sapiens H4C9 in curated interaction databases, through Pathway Commons (part 1 of 3)

H4C9 interacts with AAAS (BioGRID) [PMID 30804502]; AAR2 (BioGRID) [PMID 28515276]; AATF (BioGRID) [PMID 30804502, 31363146]; ABCC1 (BioGRID) [PMID 30804502]; ABCF2 (BioGRID) [PMID 30804502]; ABRAXAS1 (BioGRID) [PMID 30804502]; ACACB (IntAct/BioGRID) [PMID 28514442]; ACD (BioGRID) [PMID 30804502]; ACE (IntAct) [PMID 24502978]; ACE2 (BioGRID) [PMID 36057605]; ACIN1 (BioGRID) [PMID 30804502]; ACOT7 (IntAct) [PMID 24502978]; ACSBG1 (IntAct) [PMID 24502978]; ACSL3 (BioGRID) [PMID 30804502]; ACTA1 (BioGRID) [PMID 30804502]; ACTB (BioGRID) [PMID 30804502]; ACTG1 (BioGRID) [PMID 23160995, 30804502]; ACTL6A (BioGRID) [PMID 30804502]; ACTL8 (BioGRID) [PMID 30804502]; ACTN2 (IntAct/BioGRID) [PMID 25910212]; ACTR5 (IntAct/BioGRID) [PMID 27248496, 29643506, 30804502]; ACTR6 (BioGRID) [PMID 30804502]; ACTR8 (BioGRID) [PMID 27248496, 30804502]; ADAR (BioGRID) [PMID 30804502]; ADIPOQ (BIND) [PMID 15688037].
H4C9 interacts with ADNP (BioGRID) [PMID 30804502]; AFG1L (BIND) [PMID 15688035]; AFG2A (BioGRID) [PMID 30804502]; AFG2B (BioGRID) [PMID 30804502]; AFG3L2 (BioGRID) [PMID 30804502]; AGPAT2 (BioGRID) [PMID 30804502]; AGR2 (BioGRID) [PMID 30575818]; AHCTF1 (BioGRID) [PMID 30804502]; AHCYL1 (BioGRID) [PMID 35831314]; AHDC1 (BioGRID) [PMID 30804502]; AHNAK (BioGRID) [PMID 27248496, 30804502]; AHSA1 (IntAct) [PMID 24502978]; AIMP1 (BioGRID) [PMID 27248496]; AIMP2 (BioGRID) [PMID 30804502]; AKAP12 (BIND) [PMID 15688035]; AKAP8 (BioGRID) [PMID 30804502]; AKTIP (BioGRID) [PMID 27512140]; ALDH8A1 (BIND) [PMID 15688035]; ALYREF (BioGRID) [PMID 30804502]; ANAPC1 (BioGRID) [PMID 27248496, 30804502]; ANAPC10 (BioGRID) [PMID 30804502]; ANAPC15 (BioGRID) [PMID 30804502]; ANAPC16 (BioGRID) [PMID 30804502]; ANAPC2 (BioGRID) [PMID 30804502]; ANAPC5 (BioGRID) [PMID 30804502].
H4C9 interacts with ANAPC7 (BioGRID) [PMID 27248496, 30804502]; ANKRD11 (BioGRID) [PMID 30804502]; ANLN (BioGRID) [PMID 31586073]; ANP32A (BioGRID) [PMID 11163245, 15136563]; ANP32B (BioGRID) [PMID 18039846]; ANP32E (IntAct/BioGRID) [PMID 24463511, 27248496]; ANXA2 (BioGRID) [PMID 30804502]; AP2A1 (BioGRID) [PMID 30804502]; AP3B1 (BioGRID) [PMID 27248496]; APOBEC3C (BioGRID) [PMID 27248496]; APP (BioGRID) [PMID 21832049]; APTX (BioGRID) [PMID 30804502]; AR (BioGRID) [PMID 32814769]; ARAF (BioGRID) [PMID 29777862]; ARFIP1 (BioGRID) [PMID 22863883]; ARGLU1 (BioGRID) [PMID 30804502]; ARHGAP11A (BioGRID) [PMID 30804502]; ARHGAP24 (BioGRID) [PMID 36168627]; ARID1A (BioGRID) [PMID 27248496, 30804502]; ARID2 (BioGRID) [PMID 27248496]; ARID4A (BioGRID) [PMID 22247551, 30804502]; ARID4B (BioGRID) [PMID 30804502]; ARID5B (BioGRID) [PMID 30804502]; ARIH2 (BioGRID) [PMID 31253590]; ARL2 (BioGRID) [PMID 35844135].
H4C9 interacts with ARL6IP4 (BioGRID) [PMID 30804502]; ARL6IP6 (BioGRID) [PMID 30804502]; ARMC12 (BioGRID) [PMID 30026490]; ARNT (BioGRID) [PMID 30804502]; ARPC4 (BIND) [PMID 15688037]; ARRB1 (IntAct/BioGRID) [PMID 17620599]; ASB16 (BioGRID) [PMID 24337577]; ASB9 (BioGRID) [PMID 24337577]; ASF1A (BIND/IntAct/DIP/BioGRID) [PMID 15664198, 19862764, 20393127, 21724829, 22407294, 23075851 and 8 more]; ASF1B (IntAct/DIP/BioGRID) [PMID 20953179, 23075851, 24981860, 26167883, 28514442, 33961781 and 1 more]; ASH2L (BioGRID) [PMID 27248496, 30804502]; ASPH (BioGRID) [PMID 30804502]; ASXL1 (BioGRID) [PMID 36180891]; ASXL2 (BioGRID) [PMID 11742995, 17925393, 23431171, 26625199, 30804502, 36180891]; ASXL3 (BioGRID) [PMID 36180891]; ATAD2 (IntAct/BioGRID) [PMID 20855524, 24502978]; ATAD3A (BioGRID) [PMID 30804502]; ATAD5 (BioGRID) [PMID 27248496, 30804502]; ATF1 (BioGRID) [PMID 25192599, 30804502]; ATF2 (BioGRID) [PMID 30804502]; ATF3 (BioGRID) [PMID 30804502]; ATF7 (BioGRID) [PMID 30804502]; ATG5 (BioGRID) [PMID 33024031]; ATOH1 (IntAct) [PMID 25490446]; ATP1A1 (BioGRID) [PMID 27248496].
H4C9 interacts with ATP1A2 (IntAct/BioGRID) [PMID 28514442]; ATP1A4 (IntAct/BioGRID) [PMID 28514442]; ATP2A1 (IntAct/BioGRID) [PMID 28514442]; ATP2A2 (BioGRID) [PMID 30804502]; ATP5F1A (BioGRID) [PMID 30804502]; ATP5F1B (BioGRID) [PMID 30804502]; ATP5F1C (BioGRID) [PMID 30804502]; ATP5F1D (BioGRID) [PMID 30804502]; ATP5PD (BioGRID) [PMID 30804502]; ATP5PF (BioGRID) [PMID 30804502]; ATP5PO (BIND/BioGRID) [PMID 15345777, 30804502]; ATR (BioGRID) [PMID 30804502]; ATRX (IntAct/BioGRID) [PMID 23329831, 28514442, 30804502, 33961781]; ATXN7L2 (BioGRID) [PMID 30804502]; ATXN7L3 (BioGRID) [PMID 30804502]; AUP1 (BioGRID) [PMID 30804502]; AURKA (BioGRID) [PMID 30804502]; AURKB (BioGRID) [PMID 31586073]; BABAM1 (BioGRID) [PMID 30804502]; BABAM2 (BioGRID) [PMID 30804502]; BACH1 (BioGRID) [PMID 30804502]; BAG1 (BioGRID) [PMID 34428256]; BAG2 (BioGRID) [PMID 30804502]; BAGE3 (BIND) [PMID 15345777]; BANF1 (BioGRID) [PMID 30804502].
H4C9 interacts with BANP (BioGRID) [PMID 30804502]; BAP1 (BioGRID) [PMID 30804502, 35446349]; BARD1 (BioGRID) [PMID 30804502]; BASP1 (BioGRID) [PMID 27248496]; BAZ1A (BioGRID) [PMID 25533843, 27248496, 30804502]; BAZ1B (BioGRID) [PMID 30804502]; BAZ2A (BioGRID) [PMID 16085498, 30804502]; BAZ2B (BioGRID) [PMID 30804502]; BBX (BioGRID) [PMID 30804502]; BCAS2 (BioGRID) [PMID 30804502]; BCLAF1 (BioGRID) [PMID 30804502]; BCOR (BioGRID) [PMID 30804502]; BCORL1 (BioGRID) [PMID 30804502]; BEND3 (BioGRID) [PMID 30804502]; BHLHE40 (BioGRID) [PMID 30804502]; BIRC3 (BioGRID) [PMID 30948266]; BLM (BioGRID) [PMID 30804502]; BMAL1 (BioGRID) [PMID 30804502]; BMI1 (IntAct/BioGRID) [PMID 20601937, 24457600]; BPTF (IntAct/BioGRID) [PMID 21596426, 30804502]; BRCA1 (IntAct/BioGRID) [PMID 16628214, 30804502]; BRCC3 (BioGRID) [PMID 30804502]; BRD2 (BIND/IntAct/BioGRID) [PMID 14731392, 15688035, 17148447, 19766566, 20709061, 27248496 and 2 more]; BRD3 (BioGRID) [PMID 27248496, 30554943, 30804502]; BRD4 (IntAct/DIP/BioGRID) [PMID 12840145, 18500820, 19766566, 24361270, 24525235, 27248496 and 4 more].
H4C9 interacts with BRD7 (IntAct/BioGRID) [PMID 12489984, 27248496]; BRD8 (IntAct/BioGRID) [PMID 24463511, 30804502]; BRIX1 (BioGRID) [PMID 30804502]; BRMS1 (BioGRID) [PMID 30804502]; BRMS1L (BioGRID) [PMID 27248496, 30804502]; BRPF1 (IntAct) [PMID 25281266]; BRWD1 (BIND) [PMID 15345777]; BRWD3 (BioGRID) [PMID 31753913]; BTF3 (BioGRID) [PMID 33644029]; BTRC (BioGRID) [PMID 36199071]; BUB3 (BioGRID) [PMID 30804502]; BUD31 (BioGRID) [PMID 30804502]; C12orf43 (BioGRID) [PMID 30804502]; C14orf93 (BioGRID) [PMID 30804502]; C16orf87 (BioGRID) [PMID 30804502]; C17orf49 (BioGRID) [PMID 30804502]; C19orf53 (BioGRID) [PMID 30804502]; C1orf174 (BioGRID) [PMID 30804502]; C7orf50 (BioGRID) [PMID 30804502]; CABIN1 (BioGRID) [PMID 30804502]; CACNB3 (BIND) [PMID 15616580]; CACTIN (BioGRID) [PMID 30804502]; CAGE1 (BIND) [PMID 15688035]; CALM1 (BioGRID) [PMID 27248496, 30804502]; CALM2 (BioGRID) [PMID 27248496, 30804502].
H4C9 interacts with CALM3 (BioGRID) [PMID 27248496, 30804502]; CALR (BioGRID) [PMID 35831314]; CAMK2A (IntAct/BioGRID) [PMID 31980649]; CAMK2D (BioGRID) [PMID 27248496]; CAND1 (BioGRID) [PMID 21145461]; CARS1 (BioGRID) [PMID 22863883]; CASP8AP2 (BioGRID) [PMID 30804502]; CASZ1 (BioGRID) [PMID 30804502]; CBL (BioGRID) [PMID 36470425]; CBLL1 (BioGRID) [PMID 30804502]; CBX1 (IntAct/BioGRID) [PMID 21888893, 24981860, 27248496]; CBX2 (IntAct/BioGRID) [PMID 21282530]; CBX3 (IntAct/DIP/BioGRID) [PMID 14578449, 21531907, 21888893, 24981860, 27248496, 30804502]; CBX4 (BioGRID) [PMID 21282530, 30804502]; CBX5 (IntAct/DIP/BioGRID) [PMID 11336697, 15306854, 18404153, 21531907, 21888893, 24981860 and 3 more]; CBX6 (IntAct) [PMID 21282530]; CBX7 (BioGRID) [PMID 16537902]; CBX8 (IntAct/DIP/BioGRID) [PMID 21282530, 21531907, 30804502]; CCAR1 (BioGRID) [PMID 30804502]; CCAT1 (BioGRID) [PMID 34431227]; CCDC12 (BioGRID) [PMID 30804502]; CCDC14 (BIND) [PMID 15688037]; CCDC8 (BioGRID) [PMID 24711643]; CCDC86 (BioGRID) [PMID 27248496, 30804502]; CCN2 (BIND) [PMID 15688035].
H4C9 interacts with CCNA2 (BIND) [PMID 15616580]; CCNB2 (BioGRID) [PMID 30804502]; CCND2 (BIND) [PMID 15616580]; CCNF (BioGRID) [PMID 33729478, 36114006]; CCT2 (BioGRID) [PMID 27248496]; CD247 (IntAct) [PMID 24502978]; CD2BP2 (BioGRID) [PMID 30804502]; CDAN1 (BioGRID) [PMID 24981860]; CDC16 (BioGRID) [PMID 27248496, 30804502]; CDC23 (BioGRID) [PMID 27248496, 30804502]; CDC26 (BioGRID) [PMID 30804502]; CDC27 (BioGRID) [PMID 30804502]; CDC40 (BioGRID) [PMID 30804502]; CDC5L (BioGRID) [PMID 30804502]; CDC6 (BioGRID) [PMID 30804502]; CDC73 (BioGRID) [PMID 30804502]; CDCA2 (BioGRID) [PMID 30804502]; CDCA3 (BIND) [PMID 15616580]; CDCA5 (BioGRID) [PMID 30804502]; CDCA7L (BioGRID) [PMID 30804502]; CDK1 (BioGRID) [PMID 21840486]; CDK13 (BioGRID) [PMID 30804502]; CDK2 (BioGRID) [PMID 21840486]; CDK2AP1 (BioGRID) [PMID 30804502]; CDK4 (BIND) [PMID 15616580].
H4C9 interacts with CDK5RAP2 (BioGRID) [PMID 29162697]; CDK7 (BioGRID) [PMID 36042349]; CDK9 (BioGRID) [PMID 26209609]; CDKAL1 (BioGRID) [PMID 30804502]; CDKN1A (BIND) [PMID 15688035, 15710329, 15765097]; CDKN1B (BIND) [PMID 15616580]; CDY2A (IntAct/BioGRID) [PMID 24981860]; CDY2B (IntAct/BioGRID) [PMID 24981860]; CDYL (BioGRID) [PMID 30804502]; CEBPA (BioGRID) [PMID 30804502]; CEBPB (BioGRID) [PMID 30804502]; CEBPD (BioGRID) [PMID 30804502]; CEBPG (BioGRID) [PMID 30804502]; CEBPZ (BioGRID) [PMID 30804502]; CELF1 (BioGRID) [PMID 27248496, 30804502]; CENPA (IntAct/DIP/BioGRID) [PMID 15009096, 16622419, 19410544, 20080577, 20739937, 21478274 and 5 more]; CENPE (BIND) [PMID 15616580]; CENPF (BioGRID) [PMID 30804502]; CENPQ (IntAct/BioGRID) [PMID 26496610]; CENPS (BioGRID) [PMID 30804502]; CENPV (BioGRID) [PMID 30804502]; CENPX (BioGRID) [PMID 30804502]; CEP250 (BioGRID) [PMID 23443559]; CEP290 (BioGRID) [PMID 30804502]; CEP57 (BioGRID) [PMID 23443559].
H4C9 interacts with CERS2 (BioGRID) [PMID 30804502]; CETN2 (BioGRID) [PMID 27248496, 30804502]; CFAP298 (BIND) [PMID 15345777]; CFAP300 (IntAct/BioGRID) [PMID 30021884]; CFLAR (IntAct) [PMID 24502978]; CFTR (IntAct) [PMID 29924966, 36012204]; CGAS (BIND) [PMID 15688035]; CHAF1A (IntAct/BioGRID) [PMID 21724829, 22228774, 24981860, 28514442, 30804502, 33961781 and 1 more]; CHAF1B (IntAct/BioGRID) [PMID 21724829, 24981860, 28514442, 30804502, 33961781, 35831314]; CHAMP1 (IntAct/BioGRID) [PMID 24981860, 27248496, 30804502]; CHCHD1 (BioGRID) [PMID 32877691]; CHD1L (BioGRID) [PMID 30804502]; CHD2 (BioGRID) [PMID 30804502]; CHD3 (BioGRID) [PMID 27248496, 28977666, 30804502]; CHD4 (BioGRID) [PMID 28977666, 30804502, 32251276, 32744500]; CHD6 (BioGRID) [PMID 30804502]; CHD7 (BioGRID) [PMID 27248496, 30804502]; CHD8 (BioGRID) [PMID 27248496]; CHD9 (BioGRID) [PMID 27248496]; CHERP (BioGRID) [PMID 30804502]; CHMP4B (BioGRID) [PMID 31586073]; CHRAC1 (BioGRID) [PMID 30804502]; CHTOP (BioGRID) [PMID 30804502]; CIC (BioGRID) [PMID 29844126, 30804502]; CIITA (BIND) [PMID 15502823].
H4C9 interacts with CIT (BioGRID) [PMID 31586073]; CITED2 (BIND) [PMID 15688035]; CIZ1 (BioGRID) [PMID 30804502]; CKAP2 (BioGRID) [PMID 30804502]; CKAP4 (BioGRID) [PMID 30804502, 34079125]; CKAP5 (BioGRID) [PMID 30804502]; CLASP2 (BIND) [PMID 15688037]; CLASRP (BioGRID) [PMID 30804502]; CLN6 (BioGRID) [PMID 30804502]; CLOCK (BioGRID) [PMID 30804502]; CLU (BIND) [PMID 15765097]; CMAS (BioGRID) [PMID 30804502]; CMTR1 (BioGRID) [PMID 30320910]; CNGB3 (BIND) [PMID 15765097]; CNOT1 (BioGRID) [PMID 27248496]; CNR1 (BIND) [PMID 15688035]; COIL (BioGRID) [PMID 30804502]; COL23A1 (IntAct/BioGRID) [PMID 30021884]; COPA (BioGRID) [PMID 30804502]; COPB1 (BioGRID) [PMID 27248496]; COPE (BioGRID) [PMID 27248496]; COPRS (IntAct/BioGRID) [PMID 18404153]; COPS2 (BioGRID) [PMID 17339334]; COPS5 (BioGRID) [PMID 21145461]; COX5A (BioGRID) [PMID 30804502].
H4C9 interacts with CPSF1 (BioGRID) [PMID 30804502]; CPSF2 (BioGRID) [PMID 27248496, 30804502]; CPSF3 (BioGRID) [PMID 30804502]; CPSF4 (BioGRID) [PMID 30804502]; CPSF7 (BioGRID) [PMID 30804502]; CPT1A (BioGRID) [PMID 30804502]; CRB2 (BioGRID) [PMID 17190600]; CREB1 (BioGRID) [PMID 30804502]; CREB3L2 (BioGRID) [PMID 30804502]; CREBBP (IntAct/DIP/BioGRID) [PMID 10097092, 11163245, 12566391, 12665567, 14720327, 15005629 and 4 more]; CREM (BioGRID) [PMID 30804502]; CRY1 (IntAct) [PMID 23133559]; CRYZL1 (BIND) [PMID 15345777]; CSE1L (BioGRID) [PMID 27248496]; CSTF2 (BioGRID) [PMID 30804502]; CTAG2 (BIND) [PMID 15765097]; CTBP1 (IntAct) [PMID 31041561]; CTCF (BioGRID) [PMID 30804502]; CTDP1 (BioGRID) [PMID 35831314]; CTDSPL (BIND) [PMID 15688037]; CTDSPL2 (BioGRID) [PMID 30804502]; CTNNB1 (BioGRID) [PMID 27684187]; CTNNBL1 (BioGRID) [PMID 21385873]; CTR9 (BioGRID) [PMID 30804502]; CUL1 (BioGRID) [PMID 22863883, 30804502].
H4C9 interacts with CUL2 (BioGRID) [PMID 21145461]; CUL3 (BioGRID) [PMID 21145461, 35563538]; CUL4A (BioGRID) [PMID 30804502]; CUL4B (BioGRID) [PMID 28225217]; CUL5 (BioGRID) [PMID 21145461]; CUL7 (BioGRID) [PMID 24711643]; CUL9 (BioGRID) [PMID 33705438]; CUX1 (BioGRID) [PMID 27248496, 30804502]; CWC15 (BioGRID) [PMID 30804502]; CXCL10 (BIND) [PMID 15616580]; CXCL8 (BIND) [PMID 15616580]; CXXC1 (BioGRID) [PMID 18082152, 30804502]; CXXC5 (BioGRID) [PMID 30804502]; CYLD (BioGRID) [PMID 27591049]; CYP17A1 (IntAct) [PMID 22927646]; DAG1 (IntAct) [PMID 30914516]; DAXX (IntAct/DIP/BioGRID) [PMID 12140263, 19862764, 21724829, 23075851, 23142979, 24981860 and 6 more]; DBN1 (BioGRID) [PMID 27248496]; DCLRE1A (BioGRID) [PMID 30804502]; DCLRE1B (BioGRID) [PMID 30804502]; DCN (BIND) [PMID 15616580]; DCTN1 (BioGRID) [PMID 27248496]; DDA1 (BioGRID) [PMID 37689310]; DDB1 (IntAct/BioGRID) [PMID 27248496, 30804502, 31142837]; DDB2 (IntAct/BioGRID) [PMID 27248496, 30804502, 31142837].
H4C9 interacts with DDOST (BioGRID) [PMID 30804502]; DDRGK1 (BioGRID) [PMID 32807901]; DDX1 (BioGRID) [PMID 27248496]; DDX11 (BIND) [PMID 15616580]; DDX17 (BioGRID) [PMID 30804502]; DDX18 (BioGRID) [PMID 30804502]; DDX21 (BioGRID) [PMID 30804502]; DDX23 (BioGRID) [PMID 30804502]; DDX24 (BioGRID) [PMID 27248496, 30804502, 35864588]; DDX39B (BioGRID) [PMID 30804502]; DDX3X (IntAct/BioGRID) [PMID 22810585, 30804502]; DDX41 (BioGRID) [PMID 30804502]; DDX42 (BioGRID) [PMID 30804502]; DDX46 (BioGRID) [PMID 30804502]; DDX47 (BioGRID) [PMID 30804502]; DDX5 (BioGRID) [PMID 30804502]; DDX50 (BioGRID) [PMID 30804502]; DDX51 (BioGRID) [PMID 30804502]; DDX52 (BioGRID) [PMID 27248496, 30804502]; DDX54 (BioGRID) [PMID 30804502]; DDX56 (BioGRID) [PMID 30804502]; DEAF1 (BioGRID) [PMID 30804502]; DEK (IntAct/BioGRID) [PMID 12140263, 16696975, 30804502]; DENND3 (IntAct/BioGRID) [PMID 30021884]; DENND6A (BioGRID) [PMID 34079125].
H4C9 interacts with DENR (BioGRID) [PMID 27248496]; DERL1 (BioGRID) [PMID 28137758, 30804502]; DHCR24 (BioGRID) [PMID 30804502]; DHFR2 (BioGRID) [PMID 34079125]; DHX15 (BioGRID) [PMID 30804502]; DHX33 (BioGRID) [PMID 30804502]; DHX38 (BioGRID) [PMID 30804502]; DHX8 (BioGRID) [PMID 30804502]; DHX9 (IntAct/BioGRID) [PMID 24502978, 27248496, 30804502]; DIDO1 (BioGRID) [PMID 30804502]; DKC1 (BioGRID) [PMID 27248496, 30804502]; DLGAP5 (BioGRID) [PMID 30804502]; DMAP1 (IntAct/BioGRID) [PMID 24463511, 30804502]; DNAJA1 (BioGRID) [PMID 27248496, 30804502]; DNAJA2 (IntAct/BioGRID) [PMID 19862764, 27248496, 30804502]; DNAJA3 (BioGRID) [PMID 30804502]; DNAJC1 (BioGRID) [PMID 30804502]; DNAJC19 (BioGRID) [PMID 30804502]; DNAJC28 (BIND) [PMID 15345777]; DNAJC9 (BioGRID) [PMID 19862764, 27248496, 30804502, 33957083, 35271311]; DNASE1L3 (IntAct) [PMID 24502978]; DNHD1 (IntAct) [PMID 24502978]; DNM2 (BioGRID) [PMID 27248496]; DNMT1 (IntAct/BioGRID) [PMID 30021884, 30804502]; DNMT3L (BioGRID) [PMID 17687327].
H4C9 interacts with DNTTIP1 (BioGRID) [PMID 30804502]; DNTTIP2 (BioGRID) [PMID 12786946, 30804502]; DOCK5 (BioGRID) [PMID 30804502]; DPF2 (BioGRID) [PMID 28533407, 29429572]; DPF3 (IntAct) [PMID 18765789]; DPM1 (BioGRID) [PMID 30804502]; DPY30 (BioGRID) [PMID 27248496, 30804502]; DR1 (BioGRID) [PMID 30804502]; DSCAM (BIND) [PMID 15345777]; DSP (BioGRID) [PMID 30804502]; DST (BioGRID) [PMID 30804502]; DTX2 (IntAct/BioGRID) [PMID 30021884]; DTX3L (BioGRID) [PMID 19818714]; DYNC1I2 (BioGRID) [PMID 27248496]; DYNLL1 (BioGRID) [PMID 30804502]; DYRK1A (BioGRID) [PMID 10644696]; E2F6 (BioGRID) [PMID 30804502]; E4F1 (BioGRID) [PMID 30804502]; EBAG9 (BIND) [PMID 15765097]; EBNA1BP2 (BioGRID) [PMID 30804502]; ECT2 (BioGRID) [PMID 31586073]; EDC4 (BioGRID) [PMID 27248496]; EEA1 (BioGRID) [PMID 27248496]; EED (BioGRID) [PMID 24457600, 30804502]; EEF1A1 (BIND) [PMID 15688035].
H4C9 interacts with EEF1E1 (BioGRID) [PMID 30804502]; EEF1G (IntAct) [PMID 24502978]; EFTUD2 (BioGRID) [PMID 28515276, 30804502]; EGFR (IntAct) [PMID 24189400]; EHMT1 (BioGRID) [PMID 30804502, 33961781]; EHMT2 (BioGRID) [PMID 30804502, 33961781]; EI24 (BioGRID) [PMID 30804502]; EID1 (BioGRID) [PMID 11964378]; EIF3E (BioGRID) [PMID 27248496]; EIF3L (BioGRID) [PMID 35831314]; EIF4A3 (IntAct/BioGRID) [PMID 23084401, 27248496, 30804502]; EIF4B (BioGRID) [PMID 29228324]; EIF4G2 (BioGRID) [PMID 30804502]; EIF5A (IntAct) [PMID 24502978]; EIF6 (BioGRID) [PMID 30804502]; ELAVL1 (BioGRID) [PMID 30804502]; ELF2 (BioGRID) [PMID 30804502]; ELF4 (BioGRID) [PMID 30804502]; ELK4 (IntAct/BioGRID) [PMID 31980649]; ELOB (BioGRID) [PMID 30804502]; ELOC (BioGRID) [PMID 30804502]; ELOVL1 (BioGRID) [PMID 30804502]; ELP3 (BioGRID) [PMID 11818576]; EMD (BioGRID) [PMID 30804502]; EME1 (BioGRID) [PMID 30804502].
H4C9 interacts with EMSY (BioGRID) [PMID 30804502]; EMX2 (IntAct/BioGRID) [PMID 30021884]; ENO1 (BioGRID) [PMID 22658674]; ENO2 (BIND) [PMID 15616580]; ENPP2 (BIND) [PMID 15765097]; ENY2 (BioGRID) [PMID 30804502]; EP300 (BIND/BioGRID) [PMID 8945521, 10607594, 11163245, 11689053, 11689448, 11691934 and 33 more]; EP400 (IntAct/BioGRID) [PMID 24463511, 27248496, 30804502]; EPB41L2 (BioGRID) [PMID 27248496]; EPC1 (IntAct/BioGRID) [PMID 24463511, 30804502]; EPC2 (IntAct/BioGRID) [PMID 24463511, 30804502]; EPHA3 (BIND) [PMID 15688037]; EPN1 (BioGRID) [PMID 35271311]; EPOP (BioGRID) [PMID 30804502]; EPPK1 (BioGRID) [PMID 27248496]; EPRS1 (BioGRID) [PMID 27248496, 30804502]; EPS15 (BioGRID) [PMID 19380743]; ERC1 (BIND) [PMID 15616580]; ERCC6 (BioGRID) [PMID 11003660]; ERF (BioGRID) [PMID 30804502]; ERH (BioGRID) [PMID 27248496, 30804502]; ESCO1 (BioGRID) [PMID 30804502]; ESR2 (IntAct/BioGRID) [PMID 21182203, 21951318]; ESYT2 (BioGRID) [PMID 30804502]; ETAA1 (IntAct/BioGRID) [PMID 26496610].
H4C9 interacts with EVA1C (BIND) [PMID 15345777]; EWSR1 (IntAct/BioGRID) [PMID 24502978, 30804502]; EXO1 (BioGRID) [PMID 30804502, 32966758]; EXOC2 (BioGRID) [PMID 27248496]; EXOC3 (BioGRID) [PMID 27248496]; EXOC4 (BioGRID) [PMID 27248496]; EXOC7 (BioGRID) [PMID 27248496]; EXOSC1 (BioGRID) [PMID 30804502]; EXOSC10 (BioGRID) [PMID 30804502]; EXOSC2 (BioGRID) [PMID 30804502]; EXOSC3 (BioGRID) [PMID 30804502]; EXOSC4 (BioGRID) [PMID 30804502]; EXOSC6 (BioGRID) [PMID 30804502]; EXT1 (BIND) [PMID 15765097]; EYA4 (BioGRID) [PMID 30804502]; EZH2 (BioGRID) [PMID 24457600, 27248496, 30804502, 36517590]; EZR (BIND) [PMID 15688035]; FA2H (BioGRID) [PMID 30804502]; FAAP24 (BioGRID) [PMID 30804502]; FADS1 (BioGRID) [PMID 30804502]; FAF1 (BioGRID) [PMID 22863883]; FANCA (BioGRID) [PMID 30804502]; FANCD2 (BioGRID) [PMID 22828868, 31180492]; FANCM (BioGRID) [PMID 30804502]; FAU (BioGRID) [PMID 30804502].
H4C9 interacts with FBL (BioGRID) [PMID 27248496, 30804502]; FBP1 (BioGRID) [PMID 32041737]; FBXL6 (BioGRID) [PMID 30804502]; FBXO11 (BioGRID) [PMID 30804502]; FBXO28 (BioGRID) [PMID 30804502]; FBXO6 (BioGRID) [PMID 22268729]; FBXO8 (BIND) [PMID 15616580]; FBXW7 (BioGRID) [PMID 33658012]; FEN1 (DIP) [PMID 26751069]; FGF2 (BIND) [PMID 15616580]; FGFR1 (BIND) [PMID 15765097]; FH (IntAct/DIP/BioGRID) [PMID 26237645]; FHIT (BIND) [PMID 15688037]; FHL2 (BioGRID) [PMID 30804502]; FIP1L1 (BioGRID) [PMID 30804502]; FIZ1 (BioGRID) [PMID 30804502]; FKBP11 (BioGRID) [PMID 30804502]; FKBP14 (IntAct/BioGRID) [PMID 19862764]; FLYWCH1 (BioGRID) [PMID 30804502]; FMR1 (BioGRID) [PMID 30804502]; FN1 (BioGRID) [PMID 19738201]; FNBP4 (BioGRID) [PMID 30804502]; FNDC3A (BioGRID) [PMID 32963011]; FOLR1 (BioGRID) [PMID 34185411]; FOS (BioGRID) [PMID 30804502].
H4C9 interacts with FOSL1 (BioGRID) [PMID 30804502]; FOSL2 (BioGRID) [PMID 30804502]; FOXC1 (BioGRID) [PMID 30804502]; FOXK1 (BioGRID) [PMID 30804502]; FOXK2 (BioGRID) [PMID 30804502]; FOXL2 (BioGRID) [PMID 30804502]; FOXO1 (BioGRID) [PMID 36964488]; FOXO3 (BIND) [PMID 15688035]; FOXP4 (BIND) [PMID 15688035]; FRG1 (BioGRID) [PMID 30804502]; FTSJ3 (BioGRID) [PMID 30804502]; FUBP3 (BioGRID) [PMID 30804502]; FUS (IntAct/BioGRID) [PMID 25192599, 27460707, 30804502]; FYTTD1 (BioGRID) [PMID 30804502]; G2E3 (BioGRID) [PMID 30804502]; GABARAP (IntAct) [PMID 20562859]; GABARAPL1 (IntAct) [PMID 20562859]; GABARAPL2 (IntAct) [PMID 20562859]; GAP43 (BIND/BioGRID) [PMID 15688037, 33961781]; GAPDH (BIND/IntAct) [PMID 15616580, 25417112]; GAR1 (BioGRID) [PMID 30804502]; GARS1 (BioGRID) [PMID 22863883]; GART (BIND) [PMID 15345777]; GATA2 (BioGRID) [PMID 30804502]; GATA6 (BioGRID) [PMID 30804502].
H4C9 interacts with GATAD1 (BioGRID) [PMID 30804502]; GATAD2A (BioGRID) [PMID 16415179, 30804502]; GATAD2B (BioGRID) [PMID 16415179, 30804502]; GCG (BioGRID) [PMID 30713523]; GET1 (BIND) [PMID 15345777]; GFPT1 (BioGRID) [PMID 22863883]; GJA1 (BIND) [PMID 15688035]; GJB1 (BIND) [PMID 15616580]; GLDC (BioGRID) [PMID 34244482]; GLI1 (IntAct) [PMID 25490446]; GLYR1 (BioGRID) [PMID 30804502]; GNAS (BioGRID) [PMID 33961781]; GNB2 (BioGRID) [PMID 23326349]; GNL3 (BioGRID) [PMID 30804502]; GOSR1 (BioGRID) [PMID 30804502]; GPATCH1 (BioGRID) [PMID 30804502]; GPATCH4 (BioGRID) [PMID 30804502]; GPATCH8 (BioGRID) [PMID 30804502]; GPS2 (BioGRID) [PMID 30804502]; GRB2 (IntAct/BioGRID) [PMID 12577067, 19380743, 31980649]; GRWD1 (BioGRID) [PMID 30804502]; GSG1 (BIND) [PMID 15616580]; GSK3A (IntAct/BioGRID) [PMID 30824926]; GSK3B (IntAct/BioGRID) [PMID 30824926]; GSTP1 (BIND) [PMID 15765097].
H4C9 interacts with GTF2E2 (BIND) [PMID 15765097]; GTF2I (BioGRID) [PMID 27248496, 30804502]; GTF2IRD1 (BioGRID) [PMID 30804502]; GTF3C1 (BioGRID) [PMID 27248496, 30804502]; GTF3C2 (BioGRID) [PMID 30804502]; GTF3C3 (BioGRID) [PMID 27248496]; GTF3C4 (BioGRID) [PMID 27248496, 30804502]; GTF3C5 (BioGRID) [PMID 30804502]; GTPBP4 (BioGRID) [PMID 30804502]; H1-0 (BioGRID) [PMID 30804502, 35271311]; H1-1 (IntAct/BioGRID) [PMID 30021884]; H1-10 (BioGRID) [PMID 30804502]; H1-2 (IntAct/BioGRID) [PMID 27248496, 30021884, 30804502]; H1-4 (IntAct/BioGRID) [PMID 17540172, 30804502]; H1-5 (IntAct/BioGRID) [PMID 30021884, 30804502]; H1-6 (BioGRID) [PMID 30804502]; H2AC1 (IntAct) [PMID 27992841]; H2AC11 (IntAct/BioGRID) [PMID 24463511, 33961781]; H2AC12 (IntAct/DIP) [PMID 26237645, 30021884]; H2AC13 (IntAct/BioGRID) [PMID 24463511, 33961781]; H2AC14 (IntAct/BioGRID) [PMID 30021884]; H2AC15 (IntAct/BioGRID) [PMID 24463511, 33961781]; H2AC16 (IntAct/BioGRID) [PMID 24463511, 33961781]; H2AC17 (IntAct/BioGRID) [PMID 24463511, 33961781]; H2AC18 (BioGRID) [PMID 27248496].
H4C9 interacts with H2AC19 (BioGRID) [PMID 27248496]; H2AC20 (BioGRID) [PMID 8598932, 14578449, 22467210, 33961781]; H2AC21 (IntAct/BioGRID) [PMID 27248496, 30021884, 33961781]; H2AC25 (BioGRID) [PMID 30804502]; H2AC4 (IntAct/DIP/BioGRID) [PMID 20498094, 21743476, 27248496, 29643506, 30021884, 30287617 and 3 more]; H2AC6 (BIND) [PMID 15688035]; H2AC7 (IntAct/BioGRID) [PMID 27992841, 30804502]; H2AC8 (IntAct/DIP/BioGRID) [PMID 20498094, 21743476, 27248496, 29643506, 30021884, 30287617 and 3 more]; H2AX (IntAct/BioGRID) [PMID 16522924, 18285460, 20000738, 20224553, 24981860, 26095369 and 5 more]; H2AZ1 (BIND/IntAct/DIP/BioGRID) [PMID 11101893, 22493515, 24463511, 26237645, 27248496, 35271311]; H2AZ2 (IntAct/BioGRID) [PMID 24502978, 30804502]; H2BC1 (IntAct) [PMID 27992841]; H2BC10 (IntAct/DIP/BioGRID) [PMID 24463511, 26237645, 27992841, 34079125]; H2BC11 (BIND/IntAct/DIP/BioGRID) [PMID 15688035, 20498094, 21743476, 24981860, 27248496, 29643506 and 3 more]; H2BC12 (BioGRID) [PMID 27248496, 30804502]; H2BC12L (IntAct/BioGRID) [PMID 30021884]; H2BC13 (BIND/IntAct/BioGRID) [PMID 15688035, 30021884]; H2BC14 (IntAct/BioGRID) [PMID 30021884, 30804502, 35831314]; H2BC15 (BioGRID) [PMID 30804502]; H2BC17 (BioGRID) [PMID 27248496, 33961781]; H2BC18 (IntAct/BioGRID) [PMID 30021884]; H2BC20P (IntAct/BioGRID) [PMID 30021884]; H2BC21 (IntAct/BioGRID) [PMID 14578449, 30021884, 35271311]; H2BC3 (DIP/BioGRID) [PMID 25533843, 26237645, 27248496, 35938192]; H2BC4 (IntAct/DIP/BioGRID) [PMID 24463511, 26237645, 27992841, 34079125].
H4C9 interacts with H2BC5 (IntAct/BioGRID) [PMID 27248496, 30021884, 30804502, 33961781]; H2BC6 (IntAct/DIP/BioGRID) [PMID 24463511, 26237645, 27992841, 34079125]; H2BC7 (IntAct/DIP/BioGRID) [PMID 24463511, 26237645, 27992841, 34079125]; H2BC8 (IntAct/DIP/BioGRID) [PMID 24463511, 26237645, 27992841, 34079125]; H2BC9 (IntAct/BioGRID) [PMID 30021884, 30804502]; H3-3A (IntAct/DIP/BioGRID) [PMID 14718166, 21596426, 21724829, 23075851, 23142979, 24183680 and 8 more]; H3-3B (IntAct/DIP/BioGRID) [PMID 14718166, 21596426, 21724829, 23075851, 23142979, 24183680 and 8 more]; H3-4 (IntAct/DIP/BioGRID) [PMID 20498094, 20953179, 30021884]; H3-7 (BioGRID) [PMID 30021884, 33961781]; H3C1 (IntAct/DIP/BioGRID) [PMID 8598932, 12079350, 14578449, 14718166, 16622419, 18571423 and 25 more]; H3C10 (IntAct/DIP/BioGRID) [PMID 8598932, 12079350, 14578449, 14718166, 16622419, 18571423 and 25 more]; H3C11 (IntAct/DIP/BioGRID) [PMID 8598932, 12079350, 14578449, 14718166, 16622419, 18571423 and 25 more]; H3C12 (IntAct/DIP/BioGRID) [PMID 8598932, 12079350, 14578449, 14718166, 16622419, 18571423 and 25 more]; H3C13 (IntAct/DIP/BioGRID) [PMID 21596426, 23075851, 26167883, 27248496, 29104064, 30021884 and 1 more]; H3C14 (IntAct/DIP/BioGRID) [PMID 21596426, 23075851, 26167883, 27248496, 29104064, 30021884 and 1 more]; H3C15 (IntAct/DIP/BioGRID) [PMID 21596426, 23075851, 26167883, 27248496, 29104064, 30021884 and 1 more]; H3C2 (IntAct/DIP/BioGRID) [PMID 8598932, 12079350, 14578449, 14718166, 16622419, 18571423 and 25 more]; H3C3 (IntAct/DIP/BioGRID) [PMID 8598932, 12079350, 14578449, 14718166, 16622419, 18571423 and 25 more]; H3C4 (IntAct/DIP/BioGRID) [PMID 8598932, 12079350, 14578449, 14718166, 16622419, 18571423 and 25 more]; H3C6 (IntAct/DIP/BioGRID) [PMID 8598932, 12079350, 14578449, 14718166, 16622419, 18571423 and 25 more]; H3C7 (IntAct/DIP/BioGRID) [PMID 8598932, 12079350, 14578449, 14718166, 16622419, 18571423 and 25 more]; H3C8 (IntAct/DIP/BioGRID) [PMID 8598932, 12079350, 14578449, 14718166, 16622419, 18571423 and 25 more]; HADHA (BioGRID) [PMID 27248496, 30804502]; HADHB (BioGRID) [PMID 30804502]; HAT1 (IntAct/DIP/BioGRID) [PMID 9427644, 19862764, 22228774, 22615379, 28514442, 29104064 and 2 more].
H4C9 interacts with HCFC1 (BioGRID) [PMID 30804502]; HCFC2 (BioGRID) [PMID 30804502]; HDAC1 (IntAct/DIP/BioGRID) [PMID 10220385, 14578449, 21531907, 21983900, 24722339, 26496610 and 2 more]; HDAC2 (IntAct/DIP/BioGRID) [PMID 12140263, 12626569, 21531907, 24722339, 30804502, 35271311]; HDAC3 (BioGRID) [PMID 15832170, 24722339, 30804502]; HDAC4 (IntAct) [PMID 10220385]; HDAC5 (IntAct/BioGRID) [PMID 10220385, 21081666]; HDAC6 (IntAct/BioGRID) [PMID 10220385, 21090589, 35676659]; HDAC7 (BIND) [PMID 15616580]; HDAC8 (BioGRID) [PMID 10926844, 21499270]; HDAC9 (BioGRID) [PMID 12590135]; HDGF (IntAct/BioGRID) [PMID 21907836]; HDGFL2 (BioGRID) [PMID 30804502]; HEATR1 (BioGRID) [PMID 30804502]; HELLS (BioGRID) [PMID 30804502]; HELQ (IntAct/BioGRID) [PMID 24981860]; HERPUD1 (BIND) [PMID 15765097]; HERPUD2 (BioGRID) [PMID 20943666]; HES5 (IntAct) [PMID 25490446]; HES7 (BioGRID) [PMID 30804502]; HESX1 (BIND) [PMID 15688037]; HEXIM1 (BioGRID) [PMID 29845934]; HEY1 (BIND) [PMID 15765097]; HIF1A (BioGRID) [PMID 27320910, 30804502]; HIGD1A (BioGRID) [PMID 30804502].
H4C9 interacts with HIRA (BioGRID) [PMID 21724829, 30804502, 33961781]; HIRIP3 (BioGRID) [PMID 22863883, 30804502]; HJURP (IntAct/BioGRID) [PMID 19410544, 20080577, 21478274, 33961781]; HLA-A (BIND) [PMID 15688035]; HLTF (BioGRID) [PMID 27248496, 30804502]; HMBOX1 (BioGRID) [PMID 30804502]; HMG20A (BioGRID) [PMID 27248496, 30804502]; HMG20B (BioGRID) [PMID 30804502]; HMGA1 (IntAct/BioGRID) [PMID 30021884, 30804502, 35271311]; HMGA2 (BioGRID) [PMID 36835656]; HMGB1 (IntAct/BioGRID) [PMID 29721183, 30804502]; HMGB2 (BioGRID) [PMID 27248496]; HMGN1 (BIND/BioGRID) [PMID 15345777, 30804502]; HMGN2 (IntAct/BioGRID) [PMID 30021884, 30804502]; HMGN3 (BioGRID) [PMID 30804502]; HMGN4 (BioGRID) [PMID 30804502, 33961781]; HMGN5 (BioGRID) [PMID 30804502, 35271311]; HMGXB4 (BioGRID) [PMID 30804502]; HNRNPA0 (BioGRID) [PMID 27248496, 30804502]; HNRNPA1 (BioGRID) [PMID 30804502]; HNRNPA2B1 (BioGRID) [PMID 27248496, 30804502]; HNRNPA3 (IntAct/BioGRID) [PMID 24502978, 27248496, 30804502]; HNRNPAB (BioGRID) [PMID 27248496, 30804502]; HNRNPC (BioGRID) [PMID 27248496, 30804502]; HNRNPCL2 (IntAct) [PMID 24502978].